Organism: Xenopus tropicalis
Source: Gene Ontology annotations
Aspect: molecular function
Evidence codes: IBA biological aspect of ancestor

Genes annotated directly (1):
- slc1a4 (solute carrier family 1 (glutamate/neutral amino acid transporter), member 4): enables, IBA

GO term: L-serine transmembrane transporter activity
Enables the transfer of L-serine from one side of a membrane to the other. L-serine is the L-enantiomer of 2-amino-3-hydroxypropanoic acid.
Identifier: GO:0015194
Parent terms: is a L-amino acid transmembrane transporter activity
